positive regulation of smooth muscle cell differentiation (GO:0051152)
Rattus norvegicus, miEAA, GO Annotations indirect mature

microRNAs (7):
- rno-miR-145-5p
- rno-miR-9a-5p
- rno-miR-93-5p
- rno-miR-200a-3p
- rno-miR-140-5p
- rno-miR-138-5p
- rno-miR-34a-5p
